# dipeptidase activity

Organism: Bos taurus
Source: Gene Ontology annotations
Aspect: molecular function
Evidence codes: IBA biological aspect of ancestor; IEA electronic annotation; ISS sequence or structural similarity

Catalysis of the hydrolysis of a dipeptide.

Genes annotated directly (8):
- CNDP1 (carnosine dipeptidase 1): enables, IBA; IEA
- CNDP2 (carnosine dipeptidase 2): enables, IEA; ISS; IBA
- DPEP1 (dipeptidase 1): enables, IEA; ISS; IBA
- DPEP2 (dipeptidase 2): enables, IEA; IBA
- PM20D2 (peptidase M20 domain containing 2): enables, IEA; IBA
- SCRN1 (secernin 1): enables, IEA
- SCRN2 (secernin 2): enables, IEA
- SCRN3 (secernin 3): enables, IEA

Shown not to apply (1):
- DPEP3 (dipeptidase 3): enables, IBA

Further genes annotated to more specific terms (5):
ACE, ADAM10, ADAM17, CPQ, PEPD

Identifier: GO:0016805
Parent terms: is a exopeptidase activity
Child terms with annotated genes: metallodipeptidase activity (8); proline dipeptidase activity (1)
